# natural killer cell lectin-like receptor binding

Organism: Bos taurus
Source: Gene Ontology annotations
Aspect: molecular function
Evidence codes: IBA biological aspect of ancestor; IEA electronic annotation

Binding to a lectin-like natural killer cell receptor.

Genes annotated directly (1):
- A0A3Q1NAG4: enables, IBA; IEA

Genes annotated directly: enables, IEA (6):
LOC100848282, LOC100848331, LOC112445512, LOC132342095, LOC785982, LOC786095

Genes annotated directly: enables, IBA (7):
- LOC100336795 (UL16-binding protein 3)
- LOC783508 (UL16-binding protein 27-like)
- ULBP13 (UL16 binding protein 13)
- ULBP21 (UL16 binding protein 21)
- ULBP17 (UL16-binding protein 17)
- G3N2K2
- G3X7K3

Identifier: GO:0046703
Synonyms: NK cell lectin-like receptor binding
Parent terms: is a signaling receptor binding
